map
Homo sapiens, Harmonizome dataset GeneRIF Biological Term Annotations

Set type: biological term
Association: gene-biological term associations from literature-supported statements describing functions of genes
Measurement: association by literature curation

Genes (439):
FKBP5, CDKL3, PHB1, IRF5, LGALS1, LIPC, KIR2DL5A, CSF2, MIR200C, ATG14, ETV4, PRKCD, EPHA2, ABCC1, CDK12, PAK6, SLC4A1, MMP9, ARRB1, TGFB1, CDC7, HCAR3, H3-4, ATP5ME, INHBA,
ATR, SP1, RPS3, EZR, PKP2, MOG, TP73, S100A9, IL17A, TGFBR1, IL18, ADORA2A, HRAS, MET, PRIMA1, FSHR, EPHB6, DUSP6, PRSS1, BMP2, ACKR1, MYOC, ELANE, PIK3CG, NPY,
CYTH2, KDR, PRL, MAPK3, EFNB1, NBN, CASP8, NFKBIA, MAPK15, IL1B, CRP, BIK, ZEB1, PRKCE, RIT2, TAP1, FASN, KDELR1, ESRRA, NFKB1, CHFR, SUB1, F3, ADCYAP1, BRAP,
PROM1, RPS6KB1, GDNF, PTK2B, CR1, OPRM1, PPIA, KRAS, PTGER2, HGF, MASP1, GH1, IL23A, ETV1, SPHK1, MAP2, GTF2F1, SS18L1, HDAC6, MAPK14, CCL2, ETS2, S100A11, MMP1, NONO,
CEBPA, CXCL8, CAV1, DUSP5, CMA1, PRKCH, SLC22A3, CDC42, ETNK1, EPHB3, PRKDC, EGF, PTPN13, CXCL12, VEGFA, MYB, BRCA1, HSPB1, SLC16A1, TPP1, SOX5, PDX1, ITGB1, CD38, ACE,
CYBB, NOS2, ALOX15, IL17F, MUC2, F7, UGT1A9, NME1, MLANA, LCK, TAX1BP3, TP53, FRS3, ADRB2, CCR5, IL6, MMP2, TNFSF11, APOA1, SST, PLCG2, FRA1E, SGSM3, GREM1, XIAP,
SRC, MUC5AC, MAP3K8, DUSP10, TAC1, RBM17, CHN1, FHOD1, MAP2K7, CAMP, ADAM17, CHRFAM7A, CXCL1, NDFIP1, PROCR, GLRA2, TNF, F2RL1, CFTR, FAS, SYNM, APLP1, NDFIP2, ITGB1BP1, NCOR2,
F8, CD74, MUTYH, CALCA, TLR5, TNFSF13B, TRAF6, RUNX2, PLD2, IGHE, GHRHR, MAP3K5, RAC1, PLAT, PSEN1, TNFSF13, AKT1, KISS1, HLA-C, NFE2L2, ZMPSTE24, GNAQ, ESR1, PRKAA1, EGR1,
PSPC1, EDN1, MAP2K6, FOXP2, CLECL1, MAD2L2, IRF3, PTEN, PPARG, PADI1, ARRB2, HTR7, MAPK9, DYRK1B, SHH, PDE4D, TRPM2, NFATC1, PF4, MYP3, IGFBP5, SDC2, STAT5A, IGF1, AREG,
RELA, ERBB2, EIF3A, HMGB1, MAP3K10, SUMO1, MAP4K1, KSR2, PDCD4, HBEGF, APBA2, SMYD3, CIB1, NXF1, SERPINE1, PKD1, CD6, CASR, SERPINA1, GAB2, SS18, SNCA, CXCL9, JUN, MAP3K2,
MX2, CDT1, ELAVL1, BRAF, MAP3K7, CSMD3, NOS3, MMP13, CCN2, NUMB, MAPK1, CHL1, BECN1, CEBPB, IKBKB, STAT1, SCN5A, EGFR, GSPT1, FGF2, TNFRSF11A, MAPRE1, BDKRB2, CDKN1B, ITGA2B,
AGT, MAPK10, DDR1, KCNQ1, DICER1, SMAD4, ALYREF, GPER1, SMAD2, STAT6, CAT, NOX5, GNAO1, DEFB4A, CD46, EREG, IL11, SMARCA2, GIT1, PADI3, ICAM1, BIRC5, BAG1, CCND1, PEA15,
RIT1, SLC6A3, RRAS, DUSP3, IL13, ALPK1, ZFP36, RB1, TNFRSF11B, TNFSF10, ANGPT1, AQP1, MAPK8, AURKA, VWF, NOX4, CTSK, HIF1A, REST, IQGAP1, ODC1, UMOD, MAP2K1, MUC1, SPRY2,
MXD1, NUMA1, HTR4, IL22, RAF1, CASP3, CXCL10, PAX5, HNRNPD, SUMO2, KNG1, CHRNA7, PTPN11, MDM2, DUSP1, PTTG1, BDNF, RPS6KA5, CHTOP, MAP2K3, CTSB, BIRC3, MMP12, LEP, B2M,
IL1A, RASGRP1, MAP3K1, NCOR1, ESPL1, ABL1, SLC2A5, MAPKAPK2, KAT2B, TIMP1, E2F1, SOCS3, ALCAM, WASHC5, IL33R, MIP, JAK2, CCL13, AGER, ETM2, MAPK11, DUSP4, STAT3, IL10, PRNP,
CNKSR1, TLR4, HMOX1, PAK1, AURKB, NF1, PPM1D, IL33, PRC1, CD36, MGST1, PKHD1, PYGM, ITGA4, SMAD3, ATF2, GANC, TNFRSF8, TLR2, CD59, CNR2, APOB, HSF4, SFPQ, WNK4,
MISO1, GABBR1, ELK1, SOAT1, CREB1, ADRA2A, MIF, SPI1, S1PR1, CCL5, BTC, PTGER4, HOXA1, SYK, CENPE, METAP1D, BSG, NHERF2, PEBP1, BPIFB1, MYC, CXCL11, BDKRB1, KIF4A, PRKCB,
MAP3K11, PLD1, APP, PTGS2, CDKN1A, COL6A5, ADIPOQ, LTC4S, PDGFB, NR4A1, DYRK1A, COP1, BTAF1, MMP7
